Colorectal Neoplasms
Homo sapiens, Enrichr library GeDiPNet 2023

Set type: genes associated with a disease
Resource: http://gedipnet.bicnirrh.res.in/

Genes (474):
ABCA1, ABCA10, ABCA12, ABCA13, ABCA3, ABCA4, ABCA5, ABCA6, ABCA8, ABCA9, ABCB1, ABCB10, ABCB11, ABCB4, ABCB5, ABCB6, ABCC1, ABCC13, ABCC2, ABCC3, ABCC4, ABCC5, ABCC6, ABCC8, ABCD2,
ABCD3, ABCD4, ABCE1, ABCG1, ABCG2, ACKR3, ACOXL, ACTR1B, ACTRT3, ADH1B, AKR1B10, AKT1, AKT2, ALDH2, AMACR, AMZ2P1, ANP32A, APC, APC2, ARID1A, ARNT, ASTN2, ATF1, ATM, ATOH8,
ATP7B, ATXN2, AURKA, AXIN2, B2M, BAALC, BAALC-AS1, BABAM1, BARD1, BBS9, BCL2, BICC1, BIRC5, BMP2, BMP4, BMP5, BOC, BOLL, BRAF, BRCA2, BRINP3, BTBD9, BUB1, BUB1B, CABLES1,
CABLES2, CABYR, CACUL1, CALCOCO2, CALR, CASC8, CASP8, CBLN2, CBX5, CCAT2, CCND2, CCND2-AS1, CD109, CD226, CD44, CD9, CDH1, CDH22, CDH3, CDH5, CDH7, CDKN1B, CDKN2A, CDKN2B-AS1, CEBPA-DT,
CFAP44, CFTR, CHD1, CHD5, CHEK2, CHRDL2, CLEC3A, CNPPD1, COL4A2, COL7A1, COLCA1, CPAMD8, CREBBP, CRTC3, CRTC3-AS1, CSF2, CTBP1, CTNNA1, CTNNB1, CUBN, CXCL8, CYP17A1, CYP1A2, CYP1B1, CYP2A6,
DACT1, DCBLD1, DCC, DCLK1, DENND5B, DHFR, DIP2B, DLC1, DOCK3, DONSON, DPAGT1, DPYD, DRC8, DRG1, ECT2L, EDN1, EFEMP1, EGFR, EIF3H, EIF4ENIF1, ELOVL5, EP300, EPCAM, EPHA1, EPHA5,
EPHB1, EPHB2, EPHX1, ERAP1, ERBB2, ERBB3, ERCC2, ESR2, ETV1, ETV6, EVL, EXO1, EYA4, FADS1, FADS2, FAM182A, FAM193A, FAN1, FAT1, FBLN2, FBN2, FBXO11, FBXW7, FEN1, FGFR2,
FGFR3, FHIT, FHL3, FKBP5, FLCN, FLNC, FMN1, FOXL2, FPGS, FRY, GALNT12, GAPDH, GARRE1, GATA3, GATA4, GATA5, GBA1LP, GGH, GNAS, GNB4, GNB5, GNG12, GPATCH1, GPNMB, GPR143,
GPX4, GREM1, GRID1, GRIN2A, GSTM1, GSTM3, GUCY1A2, GUCY2C, HAPLN1, HAPLN3, HERC2, HHIP, HLA-B, HLA-F, HNF1B, HOXD1, HOXD9, HRAS, HSPA12A, ICAM5, IDH1, IDH2, IFNA1, IFNA2, IGF2,
IGFBP3, IL6ST, ING4, JPH3, KCNH1, KCNIP4, KDM2A, KDR, KLF2, KLF5, KLHL27, KRAS, KRT8, L1TD1, LAMA1, LAMA5, LAMC1, LGR5, LGR6, LIMA1, LINC00446, LINC00511, LINC00673, LINC01121, LINC01173,
LINC01475, LINC01500, LINC03156, LPAR1, LRIG1, LRP1, LRP1-AS, LRRC3B, LSAMP, LY96, MACF1, MACROD2, MAF, MAMSTR, MAP2K1, MGAT4A, MIR106B, MIR1271, MIR1273C, MIR130B, MIR26B, MIR93, MKI67, MLH1, MLH3,
MMP1, MMP2, MSH2, MSH3, MSH6, MTDH, MTHFR, MTOR, MTRR, MTX1, MYC, MYNN, MYO16, MYRF, MZF1, MZF1-AS1, NAMPT, NEK10, NEURL1, NFKBIZ, NME1, NME2, NOS1, NOTCH4, NQO1,
NR4A2, NRAS, NRCAM, NT5C, NTNG1, NUSAP1, NXN, OBI1-AS1, ODC1, OR1J2, PAIP2, PALB2, PARP1, PAX8, PCAT1, PCNX1, PGM1, PHETA1, PIGU, PIK3AP1, PIK3CA, PIK3R1, PITX1-AS1, PLCH1, PLEKHG6,
PMM2, PMS2, PNKD, POLD1, POLD3, POLE, POLR2A, POSTN, POU2AF2, POU2AF3, POU5F1B, PPARG, PPM1E, PPOX, PPP1R14A, PPP1R21, PPP2R1A, PREX1, PRKCB, PRKCE, PRKD1, PROM1, PTEN, PTGS2, PTPN11,
PTPRD, PTPRJ, PYCARD, RAD51B, RAF1, RALY, RASL11A, RBFOX3, RET, RETREG3, RHOA, RHPN2, RIPOR3, RIT2, RNF182, RNF4, RNF43, RNGTT, RPS20, RRM2, RTEL1, RTEL1-TNFRSF6B, SATB2, SBF2, SCAF8,
SCFD2, SCG5, SELENBP1, SELENOP, SEMA4A, SERPINB5, SESN2, SFRP1, SFRP2, SFRP4, SFRP5, SFXN1, SGCD, SH2B3, SH3TC1, SHROOM2, SLC19A1, SLC22A15, SLC22A16, SLC22A3, SLC25A26, SLC6A18, SLCO1B3, SLCO2A1, SMAD3,
SMAD4, SMAD6, SMAD7, SMAD9, SMARCA4, SOD2, SOX17, SPARC, SPSB2, SRC, STARD8, STRAP, SULT2B1, SYMPK, SYNE1, TANC1, TBX3, TCERG1L, TCF7L2, TCN2, TDP2, TENM3-AS1, TET2, TFEB, TFPI2,
TFRC, TGFB1, TGFBR1, TGFBR2, TK1, TLR2, TLR4, TMBIM1, TMEM220-AS1, TMEM238L, TMEM258, TMTC1, TNF, TNFSF10, TNFSF13, TNS3, TOX2, TP53, TP53TG1, TP63, TRIM28, TRPC6, TRPM7, TTC22, TUBA1C,
TXNRD1, TYMP, TYMS, UMPS, UNG, USHBP1, UTP23, VTI1A, WIF1, WWOX, XAF1, XPO1, XRCC4, YAP1, YY1, ZBTB20, ZFP36L2, ZKSCAN3, ZMIZ1, ZMIZ1-AS1, ZNF292, ZNF432, ZNF569, ZNF827
